Organism: Bos taurus
Source: Gene Ontology annotations
Aspect: molecular function
Evidence codes: IBA biological aspect of ancestor; IEA electronic annotation; ISS sequence or structural similarity

Genes annotated directly (1):
- PIGL (phosphatidylinositol glycan anchor biosynthesis class L): enables, IEA; ISS; IBA

GO term: N-acetylglucosaminylphosphatidylinositol deacetylase activity
Catalysis of the reaction: N-acetyl-D-glucosaminylphosphatidylinositol + H2O = D-glucosaminylphosphatidylinositol + acetate. This reaction is the second step of the biosynthesis of glycosylphosphatidylinositol (GPI), used to anchor various eukaryotic proteins to the cell-surface membrane.
Identifier: GO:0000225
Parent terms: is a hydrolase activity, acting on carbon-nitrogen (but not peptide) bonds, in linear amides; is a deacetylase activity
